# RNA polymerase III preinitiation complex assembly

Organism: Saccharomyces cerevisiae S288C
Source: Gene Ontology annotations
Aspect: biological process
Evidence codes: EXP inferred from experiment; IBA biological aspect of ancestor; IDA direct assay; IEA electronic annotation; IGI genetic interaction; IMP mutant phenotype

The formation of a large multiprotein-DNA complex that self-assembles on a tRNA gene through the sequential recruitment of the general initiation factors that compose the preinitiation complex (PIC), (which includes BDP1, BRF1, TBP, TFIIIC in human). The PIC engages RNA polymerase III on its DNA template strand and sparks polymerization of the first few RNA nucleotides.

Genes annotated directly (6):
- BDP1 (transcription factor TFIIIB subunit BDP1): involved in, EXP PMID:11387215; IDA PMID:11387215; IMP PMID:11387215; IBA
- BRF1 (transcription factor TFIIIB subunit BRF1): involved in, EXP PMID:11387215; IDA PMID:11387215; IMP PMID:11387215; IMP PMID:9218475; 1 more
- NHP6A (high-mobility group nucleosome-binding protein): involved in, IDA PMID:11239460; IGI with SNR6 PMID:11533232; IDA PMID:16407207; IDA PMID:17178828; 1 more
- NHP6B (high-mobility group nucleosome-binding protein): involved in, IGI with NHP6A PMID:11287614; IGI with SNR6 PMID:11287614; IDA PMID:17178828; IEA
- SPT15 (TATA-binding protein): involved in, EXP PMID:11387215; IDA PMID:1480467
- SUB1 (chromatin-binding transcription coactivator SUB1): involved in, IDA PMID:19706510

Complexes and other annotated entities (1):
- General transcription factor TFIIIB complex: involved in, EXP PMID:11387215

Identifier: GO:0070898
Synonyms: RNA polymerase III transcription PIC biosynthesis; RNA polymerase III transcription PIC formation; RNA polymerase III transcriptional preinitiation complex assembly; RNA polymerase III transcriptional preinitiation complex formation
Parent terms: is a transcription preinitiation complex assembly; part of transcription initiation at RNA polymerase III promoter
